# Zfp790

Organism: Mus musculus
Source: miEAA, miRTarBase mature

microRNAs (4):
mmu-miR-1912-3p, mmu-miR-1199-5p, mmu-miR-3473c, mmu-miR-3961
